# phosphatidylethanolamine biosynthetic process

Organism: Homo sapiens
Source: Harmonizome dataset GO Biological Process Annotations 2015
Set type: biological process

The chemical reactions and pathways resulting in the formation of phosphatidylethanolamine, any of a class of glycerophospholipids in which a phosphatidyl group is esterified to the hydroxyl group of ethanolamine. (Gene Ontology, GO_0006646)

Genes (14):
- ALOX15 (arachidonate 15-lipoxygenase)
- CEPT1 (choline/ethanolamine phosphotransferase 1)
- CHKA (choline kinase alpha)
- CHKB (choline kinase beta)
- ETNK1 (ethanolamine kinase 1)
- ETNK2 (ethanolamine kinase 2)
- LPIN1 (lipin 1)
- LPIN2 (lipin 2)
- LPIN3 (lipin 3)
- PCYT2 (phosphate cytidylyltransferase 2, ethanolamine)
- PHOSPHO1 (phosphoethanolamine/phosphocholine phosphatase 1)
- PISD (phosphatidylserine decarboxylase)
- SELENOI (selenoprotein I)
- SLC27A1 (solute carrier family 27 member 1)

Link: http://amigo.geneontology.org/amigo/term/GO:0006646
